# TG(20:3n6/20:4(8Z,11Z,14Z,17Z)/20:4(8Z,11Z,14Z,17Z))

Organism: Homo sapiens
Source: Harmonizome dataset HMDB Metabolites of Enzymes
Set type: metabolite
Association: protein-metabolite associations by manual literature curation
Measurement: association by literature curation

Genes (34):
- APOA4 (apolipoprotein A4)
- CETP (cholesteryl ester transfer protein)
- CEL (carboxyl ester lipase)
- MGLL (monoglyceride lipase)
- MTTP (microsomal triglyceride transfer protein)
- PNPLA3 (patatin like domain 3, 1-acylglycerol-3-phosphate O-acyltransferase)
- PNLIPRP1 (pancreatic lipase related protein 1)
- LIPG (lipase G, endothelial type)
- DGAT2 (diacylglycerol O-acyltransferase 2)
- P4HB (prolyl 4-hydroxylase subunit beta)
- PNPLA4 (patatin like domain 4, phospholipase and triacylglycerol lipase)
- APOA5 (apolipoprotein A5)
- MOGAT3 (monoacylglycerol O-acyltransferase 3)
- MOGAT2 (monoacylglycerol O-acyltransferase 2)
- LIPA (lipase A, lysosomal acid type)
- PNLIP (pancreatic lipase)
- APOE (apolipoprotein E)
- CPT1A (carnitine palmitoyltransferase 1A)
- CES1 (carboxylesterase 1)
- LIPF (lipase F, gastric type)
- PNLIPRP2 (pancreatic lipase related protein 2 (gene/pseudogene))
- SLC27A1 (solute carrier family 27 member 1)
- MOGAT1 (monoacylglycerol O-acyltransferase 1)
- APOB (apolipoprotein B)
- CPT1B (carnitine palmitoyltransferase 1B)
- LIPE (lipase E, hormone sensitive type)
- LIPC (lipase C, hepatic type)
- APOC3 (apolipoprotein C3)
- PLB1 (phospholipase B1)
- CD36 (CD36 molecule (CD36 blood group))
- CPT2 (carnitine palmitoyltransferase 2)
- DGAT1 (diacylglycerol O-acyltransferase 1)
- LPL (lipoprotein lipase)
- APOA1 (apolipoprotein A1)

Link: http://www.hmdb.ca/metabolites/HMDB53960
